Organism: Homo sapiens
Source: GenCC gene-disease validity submissions

Genes (1):
- KMT2D (lysine methyltransferase 2D): definitive (autosomal dominant, Ambry Genetics); definitive (autosomal dominant, ClinGen) PMID:23320472 PMID:24460868; strong (autosomal dominant, Labcorp Genetics (formerly Invitae)) PMID:21607748 PMID:21671394; definitive (autosomal dominant, Laboratory for Molecular Medicine); 2 more

Disease: Kabuki syndrome 1
Identifier: MONDO:0007843
